Organism: Xenopus laevis
Source: Gene Ontology annotations
Aspect: cellular component
Evidence codes: IEA electronic annotation; ISS sequence or structural similarity

Genes annotated directly (1):
- rtn2.L (reticulon 2 L homeolog): located in, IEA; ISS

Genes annotated directly: located in, IEA (12):
ank3.L, bin1.L, bin1.S, cacna1c.S, fxyd1.L, fxyd1.S, kcnj2.L, kcnj2.S, scn5a.L, scn5a.S, stac3.L, stac3.S

GO term: T-tubule
Invagination of the plasma membrane of a muscle cell that extends inward from the cell surface around each myofibril. The ends of T-tubules make contact with the sarcoplasmic reticulum membrane.
Identifier: GO:0030315
Synonyms: transverse tubule
Parent terms: is a cellular anatomical structure; part of sarcolemma
